Disease: aspirin allergy
Species: Xenopus laevis
Database: Alliance of Genome Resources disease annotations
Description: A drug allergy that has allergic trigger acetylsalicylic acid.
Identifier: DOID:0040002
Synonyms: acetylsalicylic acid allergy; ASA allergy
Parent terms: is a drug allergy
Evidence codes: IEA electronic annotation

Associated genes (1):
- ltc4s.2.L (leukotriene C4 synthase, gene 2 L homeolog): implicated via orthology, IEA based on LTC4S (Hsa)
